Organism: Sus scrofa
Source: Gene Ontology annotations
Aspect: biological process
Evidence codes: IBA biological aspect of ancestor; IEA electronic annotation

Genes annotated directly (2):
- MSR1 (macrophage scavenger receptor 1): involved in, IBA; IEA
- SCARB1 (scavenger receptor class B member 1): involved in, IBA

Further genes annotated to more specific terms (10):
- APOE (apolipoprotein E)
- VLDLR (very low density lipoprotein receptor)
- ADIPOQ (adiponectin, C1Q and collagen domain containing)
- APOM (apolipoprotein M)
- APOA5 (apolipoprotein A5)
- APOC3 (apolipoprotein C3)
- LDLRAP1 (low density lipoprotein receptor adaptor protein 1)
- APOC2 (apolipoprotein C2)
- APOB (apolipoprotein B)
- LOC100511343 (platelet glycoprotein 4)

GO term: plasma lipoprotein particle clearance
The process in which a lipoprotein particle is removed from the blood via receptor-mediated endocytosis and its constituent parts degraded.
Identifier: GO:0034381
Synonyms: lipoprotein particle clearance
Parent terms: is a multicellular organismal process; part of regulation of plasma lipoprotein particle levels
Child terms with annotated genes: low-density lipoprotein particle clearance (5); high-density lipoprotein particle clearance (4); very-low-density lipoprotein particle clearance (3); triglyceride-rich lipoprotein particle clearance (3)
